CREB3 (cAMP responsive element binding protein 3)
Homo sapiens, ChEA3, ReMap ChIP-seq library

Content: genes near the strongest ChIP-seq peaks of the factor, merged over experiments

Putative targets (1444):
RNU6-560P, RNA5SP478, LINC00656, MIR223, LINC01816, DDIT4-AS1, DDIT4, DLGAP1-AS2, RNU7-107P, PCBP1-AS1, CLCN6, MTHFR, CCDC107, SIT1, SIGLEC6, CD72, OR51B4, ADAMTS14, LINC00885, MIR6855, LINC01970, LINC00880, DLGAP1-AS1, RTN4, LINC00870,
MALAT1, TXNDC2, SHLD1, HBG1, PPP2R5C, CD7, LAMB3, C10orf105, RN7SL22P, HNRNPF, SNORD3J, MIR3692, LINC00881, LINC02320, LINC00239, NFE2, COPZ1, TRIB3, MIR1908, SECTM1, ZNF217, CLN8, PIM1, RNY3P11, CA9,
ZMYND8, RN7SL697P, G0S2, FADS1, RNU6-761P, H4C2, SLC10A3, H4C1, RN7SL862P, BHLHE40-AS1, H3C1, ARHGEF39, BGLT3, RNA5SP449, VSIG4, TMSB4X, XXYLT1-AS2, BHLHE40, NAPSA, RNU6-1283P, MIR612, TMEM214, LINC00877, UBL4A, H1-1,
PCED1B-AS1, RN7SL36P, SREBF1, CSNK1D, MIR101-2, H3C2, PCBP1, NEAT1, ST3GAL2, RN7SL66P, LAPTM5, GDF15, UNC45A, H2AC4, EGOT, LINC00677, VSIR, HDDC3, TNFAIP2, UTP11, HEMGN, CPEB4, RNA5SP236, RNY4P16, FHL3,
RNU6-194P, RNU6-40P, ANXA2R, LINC01344, FAM174B, ZBTB35, LINC02577, RNU4-7P, TRANK1, RAB31, LAGE3, LINC01992, RNU6-436P, ZNF175, IRF2BP2, RNU7-181P, PTPN1, MIR1205, CDCP1, IL6, LINC02029, PTP4A2, ARHGAP18, MIR3189, AMN1,
MAP1LC3B2, SLC25A37, LINC00243, HNRNPA1, CBX5, RNU6-23P, IL23A, PAN2, UBA6-DT, UBA6, MAPKAPK3, CMBL, POLD1, CISH, MIR422A, STAT5A, DDR1-DT, DDR1, MIR1207, RNU6-152P, RN7SL174P, MIR5194, ST6GAL1, CSF2, FADS2,
SLC2A1-DT, SLC2A1, TMEM258, SNHG16, RNU6-950P, CD22, LINC02901, ABHD5, FEN1, MIR611, TMEM273, PRG2, SNORD1C, MIR4309, LINC02543, CITED4, NR1D1, CYGB, SPMIP3, SMAD3, RHOBTB3, LUZP6, CLIC1, MSH5, MSH5-SAPCD1,
MAD2L1BP, SPEN, ZFP36L1, DDB1, GTPBP2, RN7SKP249, LINC02323, PRG3, H2BC3, SLFN14, IFITM3, DDAH2, SNORD1B, RNU7-40P, ANO10, NBAS, PRKCZ-AS1, SIGLEC12, SNORD1A, CAPG, SELPLG, SH2D6, THUMPD1, CRPPA, PROSER2-AS1,
RNU6-510P, TMEM138, LINC02912, PDIK1L, LINC02570, PRCD, CYB561A3, RNU6-141P, KIAA0513, HOXB-AS4, MIR4524B, CCND3, E2F3-IT1, H3C3, SH3BGRL3, SUSD1, SF3A3, MIR196A1, LUADT1, TAF8, HOXB9, SERPINH1, LRRC25, MBD4, RN7SL116P,
STAT2, IFT122, NEBL, GUCY2EP, RFX1, NEBL-AS1, TEX19, CCDC57, DUSP1, RTP3, RCCD1, ANP32B, ZNF692, HOXB7, HSD11B1, MOCS1, NPRL3, RN7SKP241, PSAP, CFLAR, MIR4698, LINC01033, RCSD1, APOF, ALAS1,
RN7SKP186, PTOV1, MIR29B2, STIM1, MID1IP1-AS1, RNU4ATAC15P, VAPA, RHOG, PTOV1-AS1, PRF1, LINC01132, HDC, IFNGR1, MIR4687, RN7SL128P, HOXB8, B4GALT1, MIR29C, FAM3A, CAVIN2, MIR145, LRRC61, LINC01354, PLAAT4, CYB561,
B4GALT1-AS1, SNHG30, HPCAL1, MSL1, CAP1, ACTR3C, MAN2A2, SNORA59A, RNF187, LY6G6C, MID1IP1, MIR3137, TUBB1, FAM20B, NRSN2-AS1, FCSK, MIR1260B, RHOH, RAB11FIP1, RN7SL668P, MIR4749, IFITM1, SLC6A6, MIR4640, MIR6124,
WSPAR, LINC00173, MIR143, RN7SL346P, LINC00996, SEMA4B, RN7SL470P, RNU7-169P, SLC16A3, CYRIB, ARL4A, LINC01993, ZNF487, EXOC3L4, KAZALD1, NTRAS, ATP5F1E, MEG3, MIR21, NRSN2, ENSA, ZBED10P, ACSF2, MARVELD1, SLC30A1,
MIR4280, GALNT5, MPIG6B, MAML2, AGBL5, TPM2, HERC1, RAP1GAP, PTPN7, RSPH9, PPP1R15A, FTH1, TXNIP, CYRIA, TKFC, CCDC71L, LINC02489, ZFYVE28, RN7SL494P, TNFRSF14, NOS3, LYL1, PYCR2, CLEC11A, PIGV,
CFAP99, BLOC1S4, STAT5B, CD52, LINC01768, HOXB6, HOXB3, PTOV1-AS2, WHR1, LINC02255, TNFAIP3, DXO, TNFRSF14-AS1, CRB2, UBXN11, SNORD7, NAIF1, SLC25A25, DUSP6, FTL, ZFAT, RALGDS, LINC01888, HMGA1, SGK1,
ESYT2, LINC02038, MIR7152, EIF1B-AS1, EIF1B, MIR6835, RNU7-45P, FAAP20, PGPEP1, HBZ, MIR4645, FBXO31, GAPVD1, H2BC10, CD53, PSRC1, PPIL1, PRKCB, H3C8, KIFC1, H4C8, MIR6741, MKNK2, LY6G6D, TNIK,
LINC01890, WDR59, ZNRF1, FCHSD2, LINC02288, ABALON, GASAL1, ATG9B, H3C10, RNU6-796P, FURIN, ASPRV1, C6orf89, PRKACG, CREB3L1, SLFN12L, PIK3CG, HBM, H1-2, SET, C3orf18, DDX1, RNU1-58P, RNASE1, RLN3,
H2BC11, SAXO5, LGALS3, H2AC11, RNU6-450P, IMMT, MIR4779, MRPL35, H2AC13, VILL, XPOT, RNU6-927P, TULP2, ARL15, UNK, GTF2E2, MIR4738, ABCB8, SUPT4H1, H2BC13, LINC02028, LINC02042, ALDH1L1, RN7SL709P, LY6G6E,
H3-3B, RNU6-339P, ATP8A2, TNIP1, MIR6787, HSPA5, ST6GALNAC2, CARINH, SMIM29, EFCAB12, H2AC14, RBCK1, H2BC14, MIR6800, HCG20, LINC01298, ADAM19, RNU11, CD84, PLEKHA4, RNU7-38P, BCOR, RNU7-14P, NUCB1, SRGN,
MIR4732, GSR, HSPA1B, PEX11G, RNU6-850P, TAF12-DT, MIR144, POLR3E, CNPY2, HLCS, CLIP1-AS1, TK2, TAF12, CNST, CKLF, OCEL1, CKLF-CMTM1, RARRES2, MIR451A, MIR4736, UCP3, IL27RA, TFB2M, TARBP1, IL3,
HSPA1A, NR2F6, SACK1A, ANKRD40, HSPA1L, IFITM2, PPP1R35, RNA5SP124, CXCL3, DRC10, CA12, TPCN1, LINC02068, TPGS1, RNU2-62P, C1orf116, AVPI1, LINC00963, SNHG32, TRMO, AP2B1, DAPK2, LUC7L3, MIR548H3, BYSL,
RNU6-223P, NPPA-AS1, MLXIP, AHCYL1, GTF2H4, MED20, VARS2, HEMK1, LTF, H3C7, LINC01625, H1-3, ZP3, TMEM135, DUSP10, BMF-AS1, H2BC9, KCNH2, SNORD48, ZSCAN31, SHANK1, IRF1, HES1, LINC02363, STK40,
DELE1, NELFE, H4C11, SKIC2, PEX12, RNU6-543P, GAPLINC, EZR, MAP1LC3B, SCNN1A, LTBR, C11orf68, UBALD2, CTSZ, PRTFDC1, DRAP1, SUSD3, ABHD2, MRFAP1L1, PRCC, GYPC, UBXN8, MADCAM1, PRELID3B, ENG,
MIR7113, MIR4691, BEST1, TMEM187, MIR6504, NDUFS8, DCTN2, BTG2-DT, H4C7, ZKSCAN3, RHOF, OTUD5, BTG2, H4C6, C12orf76, C1orf167, RN7SL149P, FXN, TCIRG1, HCFC1, PFKFB2, CFAP418-AS1, MIR6516, SCARNA16, MAPRE3,
DYNC2I1, HBD, RN7SL513P, HOXB5, LINC02175, LINC01089, MIR3202-1, FES, CD82, ANKRD9, SETD1B, GATA1, LMOD3, PPP2R2D, FRMD8, FAM110D, H4C9, TBC1D17, SNORD52, MIR5188, MIR33B, ZFYVE27, RNU6-722P, ATF5, RN7SKP34,
HMGA1P4, HDGF, CCNL1, CHD4, ANKRD33B-AS1, SERPINB1, H4C12, KIF5A, HINT3, DAP, SUB1, BCL2L1, LINC01353, PNKP, MIR4420, IRF2BPL, AKT1S1, EFHB, EHF, SSBP4, MIR6881, SNHG29, SNORD49B, RAB5A, MIR1236,
IL4I1, SNORD49A, ANAPC15, KCTD14, IDH1-AS1, SMIM9, EZR-AS1, RN7SL311P, NUP62, FZD4, ST6GALNAC1, STING1, PUM1, CARD19, ZNF627, SCRT2, MIR4750, MIR6777, ELOF1, KCNAB1-AS1, RNU6-390P, MIR10A, TLN1, CREB3, RNA5SP245,
MED25, POLR3GL, HOXB4, FOLR3, HCFC1-AS1, ZCWPW1, MYB-AS1, MAG, LINC02086, EDARADD, ANKRD34A, MEPCE, WIPI1, MIR6853, SNORD65, RN7SL363P, RNU5A-3P, SNHG20, SEC14L1, RN7SL332P, RANBP3, ACTR2, MAP7, SCARB1, PLEKHF1,
TET1, DNAJC6, PTPRJ, NT5DC4, FUZ, MPP1, UNC13D, ZNF775, BAX, BCLAF1, COQ4, ZNF280D, TRUB2, WDR74, RNU2-2, HAPSTR1, DYNC2I2, B4GAT1, BRMS1, RIN1, LINC01675, PRC1-AS1, H3C6, LINC00184, LSM4,
SAMSN1-AS1, MYO1D, KLF1, ELOB, MYBPHL, MIR4659A, H2BC15, PRKAR2B, PIEZO1, ATP13A3-DT, UBC, ST8SIA6, C4A, SPI1, COLGALT2, EOGT, EIF5, TM4SF19-DYNLT2B, LPAR5, ASIC3, SLC4A2, SAPCD1, TM4SF19, SRRM2-AS1, RN7SL237P,
LSM2, MRPL24, RNU5B-3P, DCP2, RNA5SP450, LEFTY2, SRRM2, MIR6753, ZC3H6, CDK5, ARRDC2, MRPL48, MIR5196, RN7SL215P, FOSL1, IL18RAP, DDR2, PBK, CXXC5-AS1, EPB41, YWHAG, DRC7, MIR142, MIR4672, RBM43,
ATIC, RARRES1, H2AC15, LAMTOR1, CARD8-AS1, E2F3, MCL1, LY6G6F, PIM2, THRB, HKDC1, ENO1-AS1, RN7SL284P, CARD8, TRPV2, KRTAP10-6, KRTAP10-4, GTF2H1, SLC6A19, MFSD1, HPS5, KLF6, FAM222B, C20orf202, ENO1,
SPATA9, HTATIP2, THAP7, THAP7-AS1, PDE6A, NAV2-AS3, ITFG1-AS1, CXXC5, LINC01215, MIR6875, COL4A2-AS1, LINC02568, RNU2-15P, NETO2, KCNIP2-AS1, ARID1A, SLC25A45, HDAC6, GMPR, SNORA28, ERAL1, PLIN2, LINC00324, OGA, PLD1,
CCDC174, PCK1, GOLGA5, NMI, TRIP6, PLAAT2, FDXR, RNU6-921P, DENND4A, PTTG1IP, ACTN4, LINC02212, H2AC8, ITGB1-DT, DNASE2, PRKAB1, PEDS1, RN7SKP175, H2BC8, LSM10, PEDS1-UBE2V1, SPN, GPX3, MIR4751, MIR5093,
ACP5, THRB-AS1, PDLIM1, IL1R1, TMEM156, LINC00689, GCDH, LRRC8B, RNU6-1077P, MIR4667, CLCN4, RNU6-910P, C9orf78, DDX19B, BTBD2, LINC01629, HCG25, ELF2, ARHGAP26-IT1, NFATC3, DAPK1, CS, AARS1, MIR548AR, FGF13,
BCL2L13, EIF1, SETD4, BCL2A1, ATP6V1E1, MIR548A2, ADAMTSL4-AS1, RNU6-29P, NUP210, ZC3H3, SLC26A1, MRM1, LINC00607, PLA2G2C, PTBP1, RNU6-259P, USE1, ADGRD1-AS1, ABCC4, HOXB-AS3, HOXB-AS2, LINC01732, RPS18, VPS52, CCL24,
MBNL2, RNU6-244P, NFAT5, RN7SL39P, RAN, LINC01094, NPPA, MRPL15, UBXN10, FHL2, REPIN1, LAMTOR5, NPPB, LINC01975, SAPCD1-AS1, MTFR2, MIR3150BHG, LINC01585, MIR3150B, LINC00534, FZD5, SRRT, SRXN1, MIR6508, ZMIZ1,
TMEM140, CLDN9, LEFTY1, SORT1, TMEM74B, P4HA2-AS1, ODF1, HMOX1, PLXNA2, RN7SL600P, PHF19, SPMIP2, CCDC162P, CPNE5, LEPROT, SPAAR, MIR1538, RNU6-22P, RYBP, LEPR, ZMIZ1-AS1, LRRC2-AS1, NUP153, RN7SKP299, CCDC91,
DRAIC, RXRB, PI4KA, CBFA2T3, RNU6ATAC32P, SLC39A7, CHST11, STX5, MIR3190, SNAP29, C12orf56, RNU6-1227P, SEPHS2, CPEB1-AS1, CASC3, POGZ, KRTAP10-7, RNA5SP296, B4GALNT4, H4C5, SH3BGR, ARAP3, RNY4P10, LCA5L, RNU6-797P,
RN7SL473P, RNU6-304P, RN7SL251P, TSPOAP1, ERI1, RASSF1-AS1, RNU6-810P, CPEB1, LCP2, ZNF614, CCDC26, PJA2, CSF1, IDH1, ELOVL5, GPR32, RNU6-360P, RNU5E-6P, BTBD19, ZNF618, HSD17B8, B3GALT4, COQ10A, UCA1, RNU6-1095P,
TMEM235, SNORA80D, IDO2, PIKFYVE, C19orf38, USP20, LINC01413, HES5, SMIM18, TMED1, ST7-OT4, H2BC5, DHX35, RN7SL353P, FAM89A, ST7, CEACAM18, HOXB2, GDPD5, USP4, ST7-AS1, ANKRD52, ABHD16A, RHAG, H1-4,
SLC27A4, KMT5A, MANBAL, GMEB1, YDJC, CCDC116, AGPAT3, DYNLT4, SLC5A11, P2RX6, KCNE4, ZNF672, MAFF, CDC16, RASSF1, PRICKLE3, PLP2, NPAS4, LINC01063, ZMYND10-AS1, H2AC7, H3C4, H4C4, H2BC7, HMBS,
CCPG1, IFITM5, PIERCE2, STK11IP, TRIM56, RPL37, SNORD72, CCRL2, NPRL2, IDUA, CTSL, DPH5, ORAI2, DGKQ, LINC02370, SDF2L1, CYB561D2, LINC01273, MIR219A1, CYP11A1, PTP4A3, TESK1, ZMYND10, FAM184A, ARHGDIB,
RNA5SP493, MIR200CHG, RING1, KREMEN1, RN7SKP213, NRBF2, ALDH1L1-AS2, HBA2, HBA1, ZBTB17, TLCD1, MIR200C, SNORD22, MIR4502, MAT2A, WBP2, DCTN4, GSDMD, MIR141, NFAM1, TRIM41, IFT52, ARL8A, MRPS6, MIR4638,
H2AX, PKN3, ZC3HAV1, FPR1, SLC5A3, HBQ1, FLNC, RNU6-859P, PLEKHM3, MEIOSIN, FASTK, MIR4487, NANS, SNORD30, RHBDD1, ASAH1, HM13, CBR1, ANXA9, TRAF4, LINC01485, TAL1, DYM, RNA5SP241, FAM53B-AS1,
IGFL2-AS1, COL11A2, NT5M, RNU6-1243P, UBAC1, CPQ, FPR3, NRROS, PPP4C, ALDH2, PIGX, HOXB-AS1, UTS2R, CCL26, UCA1-AS1, MIR4494, ALDOA, EEF2K, BUB1B, ACSM1, SDC3, THUMPD3, CNDP2, NSMCE1, SERPINF2,
SERPINF1, CDC7, LBP, SRGAP3, P4HB, PPP1R27, SNORD28, ITGA2B, MIR4260, MIR199A1, MIR6793, SIGLEC8, SAE1, BMF, RPLP1, VMP1, FBXO46, HM13-AS1, HOOK2, ZSWIM1, RPS9, SYNGR3, ZC3H4, UROD, MCRIP1,
SNORD27, CIMAP1B, RNU6-1018P, MYB, TUSC2, MIR4646, UQCRHL, UCP2, PTRH2, KLHDC4, SLC25A25-AS1, SNORD26, TMPRSS5, INSIG1, SGMS1-AS1, RNU4-8P, MACC1, CCNG1, GSK3A, HECTD3, RNU4-27P, RNU6-992P, LRRC59, LINC00824, SNTB2,
SNORD25, ITGAM, UPF3A, C2orf92, TNFSF10, TBC1D2, ACTR1B, RNU7-186P, PHF1, MIR4470, PI4K2A, TPM1-AS, SNHG1, H2BC6, MIR6873, AGBL5-AS1, MBD6, NSMAF, SLC11A2, NEK8, SLC7A11, PDZK1IP1, ATP13A3, ASPH, HRCT1,
SLC3A2, MAGIX, RNVU1-32, MIR3163, FAM187B, TMUB1, SGMS1, OVAAL, RNA5SP204, TYMP, DDIT3, ELF4, DCUN1D3, MBNL1, SLC25A21-AS1, ERI2, SLC25A21, DCTPP1, HMGN2, TESHL, RNU6-1219P, RREB1, SNORD83B, TMEM115, CCDC112,
MIR23A, SLAMF6, RRP12, AK1, LINC02457, LINC02391, H2BC12, LINC03040, PGAM1, PLA2G6, LINC01836, CMTM3, MIR27A, CFAP45, ACRBP, C2CD2L, ASH2L, SSBP2, MIR4259, SYDE2, HIBCH, SPATA25, GALK1, PFDN6, CERS2,
TSPOAP1-AS1, CMIP, MIR1-1HG, MIR24-2, IFI16, MIR6076, WDR46, CLIC4, COX4I2, MIR4257, LYRM1, LINC01004, PRKAA1, GBA2, FFAR1, RGP1, LIX1L, GPR137, ATMIN, CFLAR-AS1, MIR635, CIAO2A, RFX3, H2AC12, KMT2E,
RNU6-487P, USP21, PPOX, AURKB, CXCL2, MIR7109, KMT2E-AS1, RAB11FIP3, NOD2, SNX1, PGBD2, RNU6ATAC4P, MIR6852, KRCC1, C1orf52, RNA5SP103, RFX3-DT, GATA5, LINC02868, COPG1, CARD6, TRMT1, HYAL2, C5AR2, MIR6728,
LINC00523, RNF157, SNORD83A, GALNT12, INPP1, C6orf62, PXN-AS1, MIR3159, TNFRSF12A, AIMP2, STON2, RPLP0, RN7SL63P, CRMA, ANKRD61, WEE1, PLK3, CTSA, SCARNA12, MIR6834, CLCF1, KLHDC7B, CAMKK1, SMIM3, PMS2,
LIPC, GPX1, MIR3143, PANK4, ATF7IP2, MRPL40, GMNN, ADAMTSL4, LINC01569, SEC14L4, C22orf31, ZNF598, CFB, NPW, MIR320B1, SCO2, BBC3, UFC1, TBX15, GRIN2C, NEURL2, LGALS12, RNA5SP48, SLC20A2, CD300A,
RNF130, LINC01011, NQO2, MITF, MIR616, NACC1, RNU6-491P, NUDT4, ATG16L1, ATP6V1F, LINC01398, SFXN4, FLNC-AS1, TOR3A, SLC43A3, RN7SL356P, SMIM1, TMEM9, RAD9B, WHRN, ERF, MBOAT1, RNU7-23P, ST3GAL5-AS1, OBSL1,
LINC01988, MIR4745, VPS29, SNORD4B, DYRK3, RPS6KC1, RAB4A, ST3GAL5, RNU6-170P, PTPN6, MIR3175, RNU6-348P, RNU7-103P, PAPPA-AS1, RAB14, SRL, RBM38, SBNO1, MIR8072, SCYL1, MIR4772, RN7SL574P, SNORD42A, AGAP3, LINC01498,
PDE6H, C11orf96, SLC39A13, PIERCE1, PPP1R26-AS1, PPP1R26, MRPS2, MYL4, MIR3188, NARF, KDM7A-DT, SEMA4A, CERS6-AS1, SMIM19, RNU6-227P, KDM7A, HMMR, NUDCD2, LINC01754
